alpha-1,4-mannosyltransferase activity
Macaca mulatta, Gene Ontology annotations

Catalysis of the transfer of a mannose residue to an oligosaccharide, forming an alpha-(1->4) linkage.

Identifier: GO:0051751
Parent terms: is a mannosyltransferase activity
Child terms with annotated genes: dol-P-Man:GlcN-acyl-PI alpha-1,4-mannosyltransferase activity (1)
Aspect: molecular function
Evidence codes: IEA electronic annotation

Genes annotated directly (1):
- PIGM (phosphatidylinositol glycan anchor biosynthesis class M): enables, IEA
